positive regulation of astrocyte differentiation
Homo sapiens, miEAA, miRPathDB GO Biological process mature

microRNAs (2):
hsa-miR-223-3p, hsa-miR-9-5p
